Organism: Homo sapiens
Source: ChEA3 tissue library, hematopoietic
Content: genes co-expressed with the factor in samples of this tissue

Co-expressed genes (300):
RP11-19N8.3, SLC9B2, RP11-27G13.5, RP11-432M8.20, OR4A15, IFNL1, RP11-466J24.1, AKR1D1P1, RP11-432M8.9, ZNF101P1, USP9YP13, RP11-216M21.9, CLRN3, VN2R9P, CENPIP1, TRIM51HP, RP4-633H17.2, VN2R3P, RPL12P35, BPTF, CTNNA1P1, TFB2M, UBE2E2, RP4-545C24.5, AC005255.5,
MOB4, HMGN2P9, RP11-9G10.1, HMGN1P17, RP4-614C10.3, RPL7P31, RP11-432N13.2, FICD, ADH5P3, RP11-344G13.2, RP11-552O4.2, TCP10L3, HMGN2P32, SPAG11A, EFCAB8, TMEM60, HMGB1P31, HIRIP3, AC007395.4, RP11-959F10.5, BCAT1, PAX6, TUBG1P, RP1-164F3.8, FADS2B,
RBM14-RBM4, CEP295NL, RP11-203I2.2, NAGA, FAM25G, BRD7P2, BCKDHA, CERT1, RPA2, RP11-763B22.11, SNRPCP2, FAM25EP, CHD4, KIN, TCP10L, RP11-51L5.2, PCMTD1, RP11-727A23.8, NPM1P30, ZNF117, COX7A2P2, LRIF1, HCFC1R1, DCAF13, CTB-164L20.1,
TTC33, SHLD2P2, HMSD, CTC-425K20.1, IFIT5, RP11-141C7.5, TCFL5, NFS1, RP11-106D4.3, RP11-320A16.1, SETSIP, RHOBTB2, CTD-2510F5.6, OXGR1, EEF1GP2, SUPT6H, KCNJ13, IGKV2D-23, DSC1, ZSWIM2, DEUP1, RP3-403A15.1, ROPN1B, RP11-35N6.6, JAK2,
RP11-367E12.4, PICALM, HSPA8P16, AFTPH, EIF4E, ANTXRLP1, ZSCAN18, SETP14, TANGO6, ADH5P4, CTD-2158P22.1, NACAP2, RP11-257K9.8, RP11-533K9.3, RNF34, PLCH1, NUDT19P3, CACNB1, ALG14, ZKSCAN1, MEF2A, AKR1B1P6, CAPZA2, MAPKAPK5, COL21A1,
CCDC192, TRIM25, RP1-72A23.3, COPS3, DMAC2L, RP11-570P14.1, RP11-187C18.3, AP5M1, RPSAP15, ANTXRL, HMGB3P4, HSPE1-MOB4, EEF1A1P15, PRAMEF19, EIF2S1, C14orf93, NPB, GALNT11, RD3, PARP14, SEC23A, PSPH, RP11-1267H10.2, SYMPK, TK2,
IMMT, NT5C3AP1, TBCAP3, EIF2B4, RP11-365D23.4, APOL6, HS6ST3, ELK4, SWSAP1, RP11-267D19.2, DMBX1, PMCHL1, SLC30A10, RP11-45J1.1, RP11-206L10.8, ROPN1, DCAF13P1, KLK4, FAIM, RP11-321E2.8, CROCCP2, FAM27D1, DHRSX, CREBBP, ZKSCAN3,
ZPBP, FAM32BP, RP4-641G12.4, GTF2IP12, GDAP2, AKR1C8, LRRC58, RNF220, RPS2P48, DNMT3A, CX3CL1, NCOA3, RAET1E, SLX9, CASP3P1, ZNF252P, CLDN20, KDSR, PPIAP6, ISCA1P6, RFX5, BRD1, SMG8, DSTYK, INSR,
RPS7P1, RPSAP49, MYRIP, CTNNA1, MIA, AC073264.10, RALGAPB, NPIPB4, RP11-1012A1.4, PPME1, ARPP21, PCM1, ATP5F1BP1, PPIAP21, FASTKD1, PSMG4, KMT2C, MICAL1, RPSAP14, NSD3, ASNSD1, AC091633.2, UGT2B4, DEDD, TBCCD1,
LYRM1, SP100, RGS9, SHE, SPTLC1P1, NKTR, SMARCC1, RP4-706A16.3, RP11-824M15.3, RCAN3, RP11-810K23.7, GRID1, PALMD, EIF4EP5, EZH2P1, UQCRBP1, PLGLB2, CCDC149, GPR150, RNF144B, RP4-533D7.3, BRICD5, ARCN1, FAM241A, UFD1,
RPL29P12, MTND2P39, ZNF154, HSP90AB3P, INVS, HYDIN2, MTRNR2L8, C12orf71, ZNF33A, RPS7P10, MRPS30, ABCB5, NOC2LP1, AGPAT3, IFNGR2, BTF3P12, FAM216B, ENTREP3, RP11-407P2.1, ATF7IP, LRRC56, ZC3H11A, MYCBP2, RGPD4, EIF4EBP3,
DLL3, RP11-242C24.3, SAMD9L, KATNA1, MYL6P1, ZC3H6, RP1-182O16.1, RP11-365F18.3, TMEM243, KCTD1, SLC25A1, PDCL, FOXRED2, ANKRD20A17P, KCNN3, PGA3, SYNC, RP11-49K24.6, TPI1P1, XDH, ERP29, SNRPGP19, CXCR5, EDRF1, RBMS1

Transcription factor: KMT2A (lysine methyltransferase 2A)
